Organism: Arabidopsis thaliana
Source: Plant Cistrome DAP-seq (O'Malley et al. 2016)
Assay: DAP-seq on native, methylated leaf genomic DNA
Peaks: 3686
Target rule: peak summit from 1,000 bp upstream to 200 bp downstream of the gene start

Genes with a peak near their start (1038):
4CL2, AACT1, ABCB13, ABCC1, ACO3, ACP1, ACX5, ACYB-2, AGD2, AGP19, AGP6, ANN5, AOX1B, APC11, APC2, APS2, ARF22, ARF3, ARI4, ARP2, ARPC4, ASAT1, ASE3, ASN2, AT1G01230,
AT1G02290, AT1G02300, AT1G02405, AT1G02410, AT1G03560, AT1G03720, AT1G03743, AT1G03746, AT1G03960, AT1G04171, AT1G04840, AT1G04960, AT1G04985, AT1G05720, AT1G06137, AT1G06210, AT1G06990, AT1G07440, AT1G07470, AT1G07700, AT1G07920, AT1G07985, AT1G08890, AT1G08950, AT1G09130,
AT1G09520, AT1G11560, AT1G12310, AT1G12320, AT1G12570, AT1G12663, AT1G12960, AT1G13000, AT1G13010, AT1G13230, AT1G13460, AT1G13470, AT1G13910, AT1G14205, AT1G15320, AT1G15450, AT1G15590, AT1G15610, AT1G15920, AT1G16640, AT1G16810, AT1G17160, AT1G17200, AT1G17285, AT1G17615,
AT1G17670, AT1G19370, AT1G19397, AT1G20100, AT1G20110, AT1G20580, AT1G21500, AT1G22065, AT1G22100, AT1G22160, AT1G22250, AT1G22630, AT1G22720, AT1G22730, AT1G23040, AT1G23350, AT1G23600, AT1G24060, AT1G26510, AT1G26815, AT1G27180, AT1G28020, AT1G28030, AT1G28260, AT1G28840,
AT1G29680, AT1G29951, AT1G29952, AT1G30930, AT1G31335, AT1G31430, AT1G31760, AT1G31835, AT1G31935, AT1G32250, AT1G33820, AT1G34220, AT1G34380, AT1G45238, AT1G45240, AT1G45545, AT1G47280, AT1G48170, AT1G48210, AT1G48280, AT1G48430, AT1G48840, AT1G49015, AT1G49405, AT1G50650,
AT1G51540, AT1G52325, AT1G52330, AT1G52343, AT1G52347, AT1G53350, AT1G53410, AT1G53550, AT1G53600, AT1G54070, AT1G54220, AT1G55050, AT1G55230, AT1G55590, AT1G56500, AT1G56620, AT1G57570, AT1G57770, AT1G60070, AT1G60670, AT1G60913, AT1G61020, AT1G61270, AT1G61390, AT1G61670,
AT1G61690, AT1G61850, AT1G62190, AT1G62310, AT1G62760, AT1G62780, AT1G63010, AT1G63210, AT1G63660, AT1G63850, AT1G64295, AT1G64310, AT1G64340, AT1G64490, AT1G65484, AT1G66450, AT1G66660, AT1G66910, AT1G67930, AT1G68230, AT1G68810, AT1G68862, AT1G69360, AT1G69550, AT1G69680,
AT1G70518, AT1G70581, AT1G71280, AT1G71290, AT1G71970, AT1G72190, AT1G72690, AT1G74300, AT1G74410, AT1G74870, AT1G75200, AT1G75295, AT1G75590, AT1G75600, AT1G75717, AT1G75970, AT1G76020, AT1G76050, AT1G76210, AT1G76360, AT1G77100, AT1G77600, AT1G77765, AT1G78170, AT1G79070,
AT1G79120, AT1G80133, AT1G80220, AT1G80880, AT1G80890, AT1G80950, AT2G01023, AT2G02400, AT2G02840, AT2G03580, AT2G04115, AT2G04620, AT2G04800, AT2G04810, AT2G06500, AT2G08986, AT2G10950, AT2G12945, AT2G15640, AT2G16405, AT2G16535, AT2G16594, AT2G16595, AT2G18980, AT2G20470,
AT2G20550, AT2G21390, AT2G21550, AT2G21690, AT2G21700, AT2G21980, AT2G22088, AT2G22580, AT2G22650, AT2G22802, AT2G23040, AT2G24130, AT2G24510, AT2G24545, AT2G24615, AT2G25312, AT2G25350, AT2G26882, AT2G27285, AT2G27389, AT2G28426, AT2G28770, AT2G29620, AT2G30270, AT2G30700,
AT2G30940, AT2G30985, AT2G32200, AT2G32320, AT2G32645, AT2G33690, AT2G34030, AT2G34290, AT2G34340, AT2G34530, AT2G34540, AT2G34580, AT2G36650, AT2G36730, AT2G37050, AT2G37160, AT2G37220, AT2G37230, AT2G37580, AT2G37910, AT2G37990, AT2G38646, AT2G39000, AT2G40530, AT2G40640,
AT2G40780, AT2G41178, AT2G41840, AT2G41910, AT2G41970, AT2G42170, AT2G43600, AT2G43620, AT2G43630, AT2G44065, AT2G44730, AT2G44735, AT2G46560, AT2G46670, AT2G46787, AT2G46810, AT2G47970, AT3G01260, AT3G01311, AT3G01313, AT3G01316, AT3G01400, AT3G02832, AT3G03341, AT3G03350,
AT3G03460, AT3G03852, AT3G05220, AT3G05860, AT3G06240, AT3G06310, AT3G06870, AT3G07080, AT3G07730, AT3G08630, AT3G08810, AT3G09020, AT3G09620, AT3G09750, AT3G09890, AT3G10250, AT3G10580, AT3G10585, AT3G10815, AT3G10820, AT3G10860, AT3G10915, AT3G12130, AT3G12340, AT3G13410,
AT3G13857, AT3G14320, AT3G14560, AT3G15300, AT3G16040, AT3G16650, AT3G16990, AT3G17130, AT3G19055, AT3G19070, AT3G19895, AT3G21460, AT3G21710, AT3G22570, AT3G23260, AT3G23330, AT3G24030, AT3G24150, AT3G24332, AT3G24490, AT3G24535, AT3G24710, AT3G24715, AT3G24850, AT3G25090,
AT3G25120, AT3G25130, AT3G25290, AT3G25490, AT3G26100, AT3G26730, AT3G27220, AT3G27230, AT3G27250, AT3G28600, AT3G28958, AT3G29010, AT3G29070, AT3G29800, AT3G31950, AT3G42148, AT3G42150, AT3G43220, AT3G44326, AT3G44630, AT3G45220, AT3G45248, AT3G45700, AT3G45730, AT3G45740,
AT3G47630, AT3G48185, AT3G48209, AT3G48960, AT3G49320, AT3G49330, AT3G49610, AT3G49830, AT3G49990, AT3G50123, AT3G50337, AT3G50540, AT3G50620, AT3G50685, AT3G50710, AT3G51190, AT3G51450, AT3G52980, AT3G53320, AT3G53330, AT3G53640, AT3G53668, AT3G53670, AT3G53930, AT3G53990,
AT3G55310, AT3G56030, AT3G56080, AT3G56085, AT3G56870, AT3G57100, AT3G57110, AT3G57790, AT3G58020, AT3G58030, AT3G58193, AT3G58196, AT3G58320, AT3G58410, AT3G58860, AT3G58877, AT3G59110, AT3G59230, AT3G59570, AT3G60790, AT3G61111, AT3G62120, AT3G62280, AT3G62285, AT3G62780,
AT3G62900, AT3G62930, AT3G63220, AT3G63233, AT4G00955, AT4G01170, AT4G01355, AT4G01703, AT4G01865, AT4G02450, AT4G02541, AT4G02620, AT4G02630, AT4G02733, AT4G02950, AT4G03020, AT4G03038, AT4G03150, AT4G04690, AT4G06701, AT4G07932, AT4G08760, AT4G09810, AT4G10070, AT4G10790,
AT4G10800, AT4G11190, AT4G11655, AT4G11985, AT4G12650, AT4G12760, AT4G13110, AT4G13450, AT4G14820, AT4G15430, AT4G15520, AT4G15690, AT4G15715, AT4G15755, AT4G16040, AT4G16060, AT4G16095, AT4G16451, AT4G16710, AT4G16745, AT4G17713, AT4G18080, AT4G18110, AT4G18260, AT4G18300,
AT4G18570, AT4G18850, AT4G19191, AT4G19200, AT4G19630, AT4G19890, AT4G19925, AT4G20420, AT4G20480, AT4G21640, AT4G22000, AT4G22214, AT4G22750, AT4G22900, AT4G23030, AT4G23470, AT4G23760, AT4G23860, AT4G24070, AT4G24170, AT4G25835, AT4G26385, AT4G26390, AT4G27652, AT4G27657,
AT4G28030, AT4G28770, AT4G28775, AT4G29710, AT4G29890, AT4G30600, AT4G30760, AT4G33370, AT4G33380, AT4G33390, AT4G33590, AT4G33945, AT4G34540, AT4G35130, AT4G35510, AT4G35710, AT4G35940, AT4G36750, AT4G37608, AT4G38092, AT4G38350, AT4G38490, AT4G38690, AT4G38980, AT4G39360,
AT4G39750, AT4G40040, AT4G40065, AT4G40070, AT5G01280, AT5G01890, AT5G02080, AT5G02850, AT5G02860, AT5G02920, AT5G03050, AT5G04550, AT5G05140, AT5G07170, AT5G07600, AT5G07620, AT5G07870, AT5G08230, AT5G08580, AT5G08780, AT5G09876, AT5G10420, AT5G10820, AT5G11027, AT5G11070,
AT5G11280, AT5G12010, AT5G13200, AT5G15254, AT5G15610, AT5G15670, AT5G15805, AT5G15810, AT5G16280, AT5G16360, AT5G17120, AT5G18400, AT5G18404, AT5G18407, AT5G18730, AT5G19150, AT5G19151, AT5G20860, AT5G23490, AT5G24313, AT5G24879, AT5G24940, AT5G25070, AT5G25080, AT5G25100,
AT5G25754, AT5G26320, AT5G27300, AT5G27770, AT5G27890, AT5G27930, AT5G28090, AT5G35510, AT5G37430, AT5G37470, AT5G38378, AT5G38400, AT5G39580, AT5G39581, AT5G39865, AT5G40150, AT5G40155, AT5G40320, AT5G40400, AT5G40900, AT5G42200, AT5G42785, AT5G42860, AT5G43550, AT5G43670,
AT5G44360, AT5G44830, AT5G44840, AT5G45880, AT5G46000, AT5G46010, AT5G46270, AT5G47390, AT5G47890, AT5G47980, AT5G48040, AT5G48310, AT5G48340, AT5G48350, AT5G48750, AT5G48770, AT5G48780, AT5G49120, AT5G49260, AT5G49410, AT5G49710, AT5G51000, AT5G51010, AT5G51300, AT5G51440,
AT5G51670, AT5G51790, AT5G51890, AT5G51900, AT5G52130, AT5G52150, AT5G52605, AT5G53150, AT5G53360, AT5G54210, AT5G54215, AT5G54375, AT5G54750, AT5G55132, AT5G55570, AT5G55650, AT5G55660, AT5G55855, AT5G56700, AT5G57730, AT5G57830, AT5G58420, AT5G58830, AT5G59050, AT5G59055,
AT5G59080, AT5G59130, AT5G59760, AT5G59860, AT5G60060, AT5G60150, AT5G60335, AT5G61090, AT5G61110, AT5G61260, AT5G61520, AT5G61530, AT5G61660, AT5G61830, AT5G62865, AT5G63145, AT5G63220, AT5G63240, AT5G63350, AT5G64170, AT5G64670, AT5G64680, AT5G65040, AT5G65207, AT5G65274,
AT5G66607, AT5G66816, ATBCAT-5, AtCDC48C, ATCHX7, ATG18B, ATL15, ATSAC1, ATZW10, BAG3, BCA5, BCA6, BETA-TIP, BETA-UP, BGAL4, BGLU10, BIA1, BIOF, BRL2, BUB3.2, bZIP48, BZIP49, C/VIF1, CAD1, CAF2,
Cand2, CAT4, CAX11, CAX9, CBL8, CBSX3, CCD8, CESA4, CFM2, CIB1, CID4, CKX2, CLE21, CLPR1, CLUB, CLV1, COBL1, COPT1, COPT2, COPT6, CPK2, CPSF73-I, CSI1, CUL2, CUL3B,
CYC1BAT, CYCA2;1, CYCP4;3, CYP71A24, CYP78A7, CYP91A2, DAL1, DAR7, DCF, DCI1, DEG16, DELTA-TIP, DET3, DFL1, DGR2, DiT2.2, DOF2.4, DOT3, DPE1, DRL1, DSK2, DUR, EBS5, ECH2, ECHIA,
ECP63, EIP9, ELO1, emb2410, EMB25, EMB2654, EMB2804, EMB3141, ENODL9, ENT1, ERF1-1, EXO70C1, EXO84B, EYE, FAR7, FaTA, FLA3, FMO GS-OX5, FOA1, FRD3, FRO7, FUT2, FYD, GA20OX4, GAE4,
GAI, GAPC1, GATA16, GATA19, GCL2, GGP3, GGPS4, GH3.9, GILP, GLIP5, GNC, GolS3, GSTF14, GSTU27, GSTU4, GXMT1, H2AXA, HAT3, HB20, HBP5, HCHIB, HD2B, HDG4, HEB2, HEC3,
HEME1, HSBP, HSP1, HSP90.1, IAA1, IAA13, IAA28, IAA5, IAA7, ICDH, IP5PI, IPT8, IPT9, IRT3, ISI1, JAZ7, KLCR2, KNAT2, KTI1, La1, LAC8, LAZ1, LBD11, LCD, LCR60,
LCR66, LEC2, LEJ2, LINC4, LOV1, LOX4, LUH, MAP1B, MC4, MCT2, MEE69, MEF3, MES16, MES18, MGD2, MGP, MGT9, MIR157a, MIR158b, MIR160a, MIR162a, MIR416, MIR777, MIR827, MIR846,
MIR847, MIR850, MIR868, MLO10, MLP43, MNS2, MPK20, MRH1, MRL7, MTACP-1, mtLPD2, MUR1, MYB105, MYB16, NAC010, NAC023, NAC105, NADK1, NCED9, NDA2, NDF5, NdhO, NF-YA5, NF-YC5, NF-YC9,
NIC1, NIH, NLM1, NPC2, NPH4, NPR4, NPSN13, NRPE5, NRT2.7, NTM1, NUDT12, NUDT24, NUDX25, NUP1, OASA2, OFP11, ORP2B, OVA5, OZF2, p24beta2, PAC, PBS1, PDIL2-3, PDLP1, PEI1,
PERK3, PFA-DSP3, PGIP1, PH1, PHOS32, PHT2;1, PIL6, PIRL3, PIRL6, PIRL7, PP2-A1, PP2-A8, PPCK2, PPR2, PPT2, PRA1.B2, PRE5, PRF5, PRN, PROPEP5, PSD1, PSRP2, PSY1R, PTAC7, PTB2,
PUB9, PUM5, PUP5, PWP2, QUL2, RABH1e, RALFL18, RALFL20, RALFL28, RbcX1, RbcX2, RBL12, RECA2, REME1, RFNR2, RGF8, RGP3, RGP4, RHA1, RHA2B, RKD2, RLP19, RLP29, ROXY2, RPL15,
rps15ae, RPS28, RR16, RS31a, RSL1, SAR1, SBT4.13, SCAMP3, SCPL11, scpl23, scpl3, SD1-29, SECE1, SGT1B, SHN3, SHOC1, SKdZeta, SKIP4, SKOR, SLK1, SLP2, SLT1, SMB, SNF7.1, SNOR37-2,
SNRK2.10, SP1L4, SPL4, SPS1F, SPX1, SRF1, SS2, SSR16, STM, SUN1, SUT2, SUVR2, SVR3, SWAP70, SWN, TAF7, TASIR-ARF, TBL22, THIC, Tic62, TIM8, TLP10, TLP8, TOM7-2, TRFL3,
TRFL5, TRFL7, TRM10, TRM9, TSC10A, TUB1, U2.2, U6-26, UBC23, UBC28, UBC34, UGD3, UGE1, UGT78D1, UGT84A1, UGT85A4, UGT88A1, UMAMIT33, UPL2, UPL4, UPS1, UREG, UTR3, VIIIA, WAKL1,
WNK1, WRKY36, WRKY65, WRKY71, XIJ, XTH11, XTH30, XTH4, XTR6, YUC9, ZAR1, ZFWD1, ZIP5

Regulon: GATA15 binding targets
Family: C2C2gata
Product: GATA transcription factor 15
GEO sample: GSM1925211
